MXD1 (MAX dimerization protein 1)
Homo sapiens, RegNetwork

Targets (16):
CD2, HDAC2, MAX, MXD1, MYC, MYCL, MYCN, ODC1, PML, PRAM1, PTEN, SAP30, SIN3A, SIN3B, SMC3, TERT
